head and neck cancer
Caenorhabditis elegans, Alliance of Genome Resources disease annotations

An organ system cancer that arises in the head or neck region. This region includes the nasal cavity, sinuses, lips, mouth, salivary glands, throat, or larynx.

Identifier: DOID:11934
Synonyms: cancer of head and neck; head/neck neoplasm; head and neck malignant neoplasia; head and neck neoplasm; head and neck tumours; tumor of head and neck
Parent terms: is a organ system cancer; is a Head and Neck Neoplasms
Child terms with annotated genes: head and neck carcinoma (76)
Evidence codes: IEA electronic annotation

Associated genes (4):
- gst-10 (Glutathione S-transferase P 10;glutathione transferase): implicated via orthology, IEA based on GSTM1 (Hsa)
- jmjd-2 (Lysine-specific demethylase 4): implicated via orthology, IEA based on KDM4C (Hsa)
- R02F2.1 (Cyclin-like domain-containing protein): marker via orthology, IEA based on CCNG1 (Hsa), CCNG2 (Hsa)
- gst-23 (Glutathione S-transferase): implicated via orthology, IEA based on GSTM1 (Hsa)

Further genes annotated to more specific terms (76):
cyp-35A4, cyp-34A5, ddr-2, fubl-4, adah-1, mkk-4, cyp-35A2, cyp-35B1, cyp-33C6, srp-8, egl-15, cyp-23A1, cyp-34A1, fubl-3, sox-2, cyp-33C1, cyp-14A3, aat-1, cyp-33C4, cyp-33E1, cyp-34A2, cdc-73, dach-1, glt-4, ced-9,
cyp-34A6, cyp-33E2, cyd-1, F38H4.4, cyp-35A1, cyp-33C3, cyp-35A3, sta-1, cyp-36A1, fnci-1, cyp-33D3, jun-1, K03B8.6, cyp-33C7, cyp-33D1, cyp-34A10, fubl-2, F55F8.7, atgp-1, cyp-35B2, cyp-33B1, cyp-33C12, cki-2, cyp-33C9, tcab-1,
cyp-35A5, cyp-33C2, cyp-33C11, him-10, xpc-1, cyp-35D1, cyp-14A2, F11E6.8, cyp-34A9, aat-3, cyp-33A1, cav-1, ing-3, atgp-2, aat-2, cyp-14A5, fubl-1, cyp-33C8, let-23, cyp-34A8, cyp-35C1, cyp-33C5, cyp-34A7, srp-2, sek-6,
cyp-35B3
